GO term: interleukin-23-mediated signaling pathway
Species: Gallus gallus
Database: Gene Ontology annotations
Description: The series of molecular signals initiated by interleukin-23 binding to its receptor on the surface of a target cell, and ending with the regulation of a downstream cellular process, e.g. transcription.
Identifier: GO:0038155
Synonyms: IL-23-mediated signaling pathway; interleukin-23-mediated signalling pathway
Parent terms: is a cytokine-mediated signaling pathway
Aspect: biological process
Evidence codes: IEA electronic annotation

Genes annotated directly: involved in, IEA (4):
- IL12B (interleukin 12B)
- JAK2 (Janus kinase 2)
- STAT3 (signal transducer and activator of transcription 3)
- TYK2 (tyrosine kinase 2)
